UBXN4 (Homo sapiens): relations recorded in MSigDB transcription factor motif sets

UBXN4 has its expression controlled by FOXO4; MYOD1; NFE2L2; PITX2; SP1; TCF3.